Organism: Caenorhabditis elegans
Source: Gene Ontology annotations
Aspect: biological process
Evidence codes: IDA direct assay; IEA electronic annotation; IGI genetic interaction; IMP mutant phenotype; IPI physical interaction

Genes annotated directly (36):
- gei-4 (BZIP domain-containing protein): involved in, IPI with lin-15B PMID:15990876; IPI with lin-15A PMID:15990876
- hpl-1 (Chromobox protein homolog hpl-1): involved in, IGI with hpl-2 PMID:16905130; IGI with hpl-2, lin-9 PMID:16905130; IGI with hpl-2, lin-13 PMID:16905130; IGI with hpl-2, lin-35 PMID:16905130; 1 more
- efl-1 (E2F/DP family winged-helix DNA-binding domain-containing protein): involved in, IMP PMID:11181990; IGI with lin-38 PMID:11463372; IGI with lin-15A PMID:11463372; IDA PMID:9875852
- apr-1 (Adenomatous polyposis coli protein;Adenomatous polyposis coli protein-related protein 1): involved in, IGI with bar-1 PMID:12023306; IGI with pry-1 PMID:12023306
- lin-15B (Protein lin-15B): involved in, IGI with lin-45, lin-15A PMID:11861555; IGI with mek-2, lin-15A PMID:11861555; IGI with mpk-1, lin-15A PMID:11861555; IMP PMID:8054684; 1 more
- mgrn-1 (RING-type E3 ubiquitin transferase): involved in, IGI with let-60 PMID:24785082
- lin-15A (Protein lin-15A): involved in, IGI with efl-1 PMID:11463372; IGI with dpl-1 PMID:11463372; IGI with lin-45, lin-15B PMID:11861555; IGI with mek-2, lin-15B PMID:11861555; 3 more
- lin-54 (CRC domain-containing protein;Protein lin-54): involved in, IDA PMID:9875852
- chd-3 (Chromodomain-helicase-DNA-binding protein 3 homolog): involved in, IMP PMID:10704416; IEA
- tam-1 (RING-type domain-containing protein): involved in, IGI with WB:WBGene00003004 PMID:10580003; IGI with lin-38 PMID:10580003
- ark-1 (Ack-related non-receptor tyrosine kinase): involved in, IGI with gap-1 PMID:10949028; IGI with sli-1 PMID:10949028; IGI with unc-101 PMID:10949028; IMP PMID:10949028
- hda-1 (Histone deacetylase 1): involved in, IGI with lin-9 PMID:10704416; IGI with lin-37 PMID:10704416; IGI with lin-38 PMID:10704416; IGI with lin-15A PMID:10704416; 2 more
- dpy-22 (Mediator of RNA polymerase II transcription subunit 12): involved in, IGI with let-23 PMID:12441291; IGI with let-60 PMID:12441291
- trr-1 (Transcription-associated protein 1): involved in, IGI with dpl-1 PMID:15068795; IGI with lin-8 PMID:15068795; IGI with lin-35 PMID:15068795; IGI with lin-36 PMID:15068795; 6 more
- rad-54.L2 (Helicase ARIP4;Helicase ATP-binding domain-containing protein): involved in, IGI with lin-1 PMID:25567989
- mig-32 (Polycomb group RING finger protein 3 homolog mig-32): involved in, IGI with lin-15B, lin-15A PMID:19211678
- swsn-1 (SANT domain-containing protein;SWI/SNF complex subunit SMARCC2;SWIRM-assoc_1 domain-containing protein): involved in, IMP PMID:15280233
- lin-13 (Zinc finger protein lin-13): involved in, IMP PMID:10880475; IGI with hpl-1 PMID:16905130; IGI with hpl-1, hpl-2 PMID:16905130; IGI with hpl-2 PMID:16905130
- sra-13 (Serpentine receptor class alpha-13): involved in, IMP PMID:12736202
- spat-3 (E3 ubiquitin-protein ligase RING2 homolog spat-3): involved in, IGI with lin-15B, lin-15A PMID:19211678
- tra-4 (Zinc finger protein tra-4): involved in, IGI with lin-8 PMID:17011494
- lin-9 (Protein lin-9): involved in, IGI with hpl-1, hpl-2 PMID:16905130; IGI with hpl-2 PMID:16905130; IGI with lin-8 PMID:7262539; IDA PMID:9875852
- pry-1 (Axin-like protein pry-1): involved in, IGI with apr-1 PMID:12023306; IGI with let-23 PMID:12023306; IGI with let-60 PMID:12023306; IGI with lin-45 PMID:12023306; 1 more
- lin-38 (C2H2-type domain-containing protein): involved in, IGI with efl-1 PMID:11463372
- lin-8 (Protein lin-8): involved in, IGI with lin-9 PMID:7262539
- let-418 (Protein let-418): involved in, IMP PMID:17466968; IEA
- dpl-1 (Transcription factor dpl-1): involved in, IGI with lin-15A PMID:11463372; IDA PMID:9875852
- met-1 (Histone-lysine N-methyltransferase): involved in, IGI with lin-8 PMID:17634190; IGI with lin-38 PMID:17634190; IGI with lin-56 PMID:17634190; IGI with met-2 PMID:17634190; 1 more
- met-2 (Histone-lysine N-methyltransferase met-2): involved in, IGI with lin-8 PMID:17634190; IGI with lin-38 PMID:17634190; IGI with lin-56 PMID:17634190; IGI with trr-1 PMID:17634190; 3 more
- sli-1 (E3 ubiquitin-protein ligase CBL): involved in, IGI with let-23 PMID:7789760
- lin-35 (Retinoblastoma-like protein homolog lin-35): involved in, IGI with hpl-1, hpl-2 PMID:16905130; IGI with hpl-2 PMID:16905130; IDA PMID:9875852
- lin-37 (uncharacterized protein): involved in, IDA PMID:9875852
- lin-53 (putative histone-binding protein lin-53): involved in, IDA PMID:9875852
- lin-52 (Protein lin-52): involved in, IDA PMID:9875852
- sft-4 (Surfeit locus protein 4 homolog): involved in, IGI with let-60 PMID:24785082
- hpl-2 (Chromobox protein homolog hpl-2): involved in, IGI with hpl-1 PMID:16905130; IGI with hpl-1, lin-9 PMID:16905130; IGI with hpl-1, lin-13 PMID:16905130; IGI with hpl-1, lin-35 PMID:16905130; 5 more

Genes annotated directly: involved in, IEA (8):
C17G10.13, ets-6, F19F10.11, gon-14, ivph-3, sdz-19, Y32B12B.4, ZK662.5

Complexes and other annotated entities (1):
- DRM complex: involved in, IDA PMID:9875852

GO term: negative regulation of vulval development
Any process that stops, prevents, or reduces the frequency, rate or extent of development of the vulva. Vulval development is the process whose specific outcome is the progression of the egg-laying organ of female and hermaphrodite nematodes over time, from its formation to the mature structure. In nematodes, the vulva is formed from ventral epidermal cells during larval stages to give rise to a fully formed vulva in the adult.
Identifier: GO:0040027
Synonyms: down regulation of vulval development; down-regulation of vulval development; downregulation of vulval development
Parent terms: is a regulation of vulval development; is a negative regulation of nematode larval development
Regulates: negatively regulates vulval development
